GO term: acetyl-CoA catabolic process
Species: Sus scrofa
Database: Gene Ontology annotations
Description: The chemical reactions and pathways resulting in the breakdown of acetyl-CoA, a derivative of coenzyme A in which the sulfhydryl group is acetylated.
Identifier: GO:0046356
Synonyms: acetyl-CoA breakdown; acetyl-CoA catabolism; acetyl-CoA degradation
Parent terms: is a acetyl-CoA metabolic process; is a sulfur compound catabolic process; is a purine-containing compound catabolic process; is a nucleoside phosphate catabolic process
Aspect: biological process
Evidence codes: IEA electronic annotation

Genes annotated directly (3):
- NME1 (NME/NM23 nucleoside diphosphate kinase 1): involved in, IEA
- ACAT1 (acetyl-CoA acetyltransferase 1): involved in, IEA
- NUDT8 (nudix hydrolase 8): involved in, IEA
